# efna4

Organism: Homo sapiens
Source: Harmonizome dataset GeneRIF Biological Term Annotations
Set type: biological term
Association: gene-biological term associations from literature-supported statements describing functions of genes
Measurement: association by literature curation

ephrin-A4. This gene encodes a member of the ephrin (EPH) family. The ephrins and EPH-related receptors comprise the largest subfamily of receptor protein-tyrosine kinases and have been implicated in mediating developmental events, especially in the nervous system and in erythropoiesis. Based on their structures and sequence relationships, ephrins are divided into the ephrin-A (EFNA) class, which are anchored to the membrane by a glycosylphosphatidylinositol linkage, and the ephrin-B (EFNB) class, which are transmembrane proteins. This gene encodes an EFNA class ephrin. Three transcript variants that encode distinct proteins have been identified. [provided by RefSeq, Jul 2008] (NCBI Entrez Gene Database, 1945)

Genes (5):
EFNA4, EPHA10, TWIST1, EPHB6, MSX2
